microRNA set: postsynaptic endocytic zone (GO:0098843)
Species: Homo sapiens
Database: miEAA, GO Annotations indirect mature

microRNAs (2):
- hsa-miR-181b-5p
- hsa-miR-124-3p
